microRNA set: GO0045454 cell redox homeostasis
Species: Homo sapiens
Database: miEAA, miRWalk GO mature

microRNAs (65):
hsa-miR-210-3p, hsa-miR-484, hsa-miR-149-5p, hsa-let-7b-5p, hsa-miR-155-5p, hsa-miR-425-5p, hsa-miR-29c-3p, hsa-miR-744-5p, hsa-miR-125a-5p, hsa-miR-18a-5p, hsa-miR-96-5p, hsa-miR-324-3p, hsa-miR-504-5p, hsa-miR-31-5p, hsa-miR-221-3p, hsa-miR-186-5p, hsa-miR-106b-5p, hsa-miR-30c-5p, hsa-miR-17-3p, hsa-let-7a-5p, hsa-miR-93-5p, hsa-miR-1304-5p, hsa-miR-877-3p, hsa-miR-26a-5p, hsa-miR-92a-3p,
hsa-miR-25-3p, hsa-miR-193b-3p, hsa-miR-128-3p, hsa-miR-590-3p, hsa-miR-16-5p, hsa-miR-615-3p, hsa-miR-1909-3p, hsa-miR-421, hsa-miR-340-5p, hsa-miR-18a-3p, hsa-miR-125b-5p, hsa-miR-222-3p, hsa-miR-92b-3p, hsa-miR-124-3p, hsa-miR-26b-5p, hsa-let-7c-5p, hsa-miR-1301-3p, hsa-miR-197-3p, hsa-miR-103a-3p, hsa-miR-877-5p, hsa-miR-1229-3p, hsa-miR-335-5p, hsa-miR-671-5p, hsa-miR-196a-5p, hsa-miR-21-5p,
hsa-miR-32-5p, hsa-miR-99a-5p, hsa-miR-1-3p, hsa-miR-10b-5p, hsa-miR-34a-5p, hsa-miR-20a-5p, hsa-miR-196b-5p, hsa-miR-30a-5p, hsa-miR-183-5p, hsa-miR-30c-2-3p, hsa-miR-375-3p, hsa-miR-7-5p, hsa-miR-505-5p, hsa-miR-296-3p, hsa-let-7e-5p
